Organism: Homo sapiens
Source: Harmonizome dataset TISSUES Text-mining Tissue Protein Expression Evidence Scores
Set type: tissue
Association: protein-tissue associations from automated text-mining of biomedical literature
Measurement: association by text-mining

Genes (102):
- KIT (KIT proto-oncogene, receptor tyrosine kinase)
- PDGFRA (platelet derived growth factor receptor alpha)
- RBPMS2 (RNA binding protein, mRNA processing factor 2)
- LIN52 (lin-52 DREAM MuvB core complex component)
- KCTD10 (potassium channel tetramerization domain containing 10)
- ETV1 (ETS variant transcription factor 1)
- TMEM204 (transmembrane protein 204)
- ANO1 (anoctamin 1)
- CA11 (carbonic anhydrase 11 (inactive))
- ELK1 (ETS transcription factor ELK1)
- ZNF91 (zinc finger protein 91)
- ZNF629 (zinc finger protein 629)
- ZNF763 (zinc finger protein 763)
- ZNF501 (zinc finger protein 501)
- ZNF569 (zinc finger protein 569)
- ZNF44 (zinc finger protein 44)
- ZNF436 (zinc finger protein 436)
- BCL6B (BCL6B transcription repressor)
- GEN1 (GEN1 structure-specific endonuclease)
- ARHGEF2 (Rho/Rac guanine nucleotide exchange factor 2)
- HSP90AA1 (heat shock protein 90 alpha family class A member 1)
- BAALC (BAALC binder of MAP3K1 and KLF4)
- CTHRC1 (collagen triple helix repeat containing 1)
- AKT1 (AKT serine/threonine kinase 1)
- MIR137 (microRNA 137)
- ZNF222 (zinc finger protein 222)
- PDE2A (phosphodiesterase 2A)
- DYRK1A (dual specificity tyrosine phosphorylation regulated kinase 1A)
- CDC37 (cell division cycle 37, HSP90 cochaperone)
- FZD8 (frizzled class receptor 8)
- NELL1 (neural EGFL like 1)
- SKP2 (S-phase kinase associated protein 2)
- ZKSCAN7 (zinc finger with KRAB and SCAN domains 7)
- AXL (AXL receptor tyrosine kinase)
- ITPR2 (inositol 1,4,5-trisphosphate receptor type 2)
- NEDD9 (neural precursor cell expressed, developmentally down-regulated 9)
- PLAG1 (PLAG1 zinc finger)
- KCNA6 (potassium voltage-gated channel subfamily A member 6)
- RBL2 (RB transcriptional corepressor like 2)
- CA10 (carbonic anhydrase 10 (inactive))
- DDIT4 (DNA damage inducible transcript 4)
- IGF1R (insulin like growth factor 1 receptor)
- TYRO3 (TYRO3 protein tyrosine kinase)
- MIR222 (microRNA 222)
- KCNH2 (potassium voltage-gated channel subfamily H member 2)
- H2AC14 (H2A clustered histone 14)
- H2AC7 (H2A clustered histone 7)
- H2AC12 (H2A clustered histone 12)
- CLCA4 (chloride channel accessory 4)
- H2AJ (H2A.J histone)
- MACROH2A2 (macroH2A.2 histone)
- H2AC17 (H2A clustered histone 17)
- H2AB2 (H2A.B variant histone 2)
- H2AB1 (H2A.B variant histone 1)
- H2AZ2 (H2A.Z variant histone 2)
- H2AC11 (H2A clustered histone 11)
- ZNF135 (zinc finger protein 135)
- H2AC4 (H2A clustered histone 4)
- H2AC8 (H2A clustered histone 8)
- HSP90AB1 (heat shock protein 90 alpha family class B member 1)
- CA8 (carbonic anhydrase 8 (inactive))
- CLCA2 (chloride channel accessory 2)
- MACROH2A1 (macroH2A.1 histone)
- MIR221 (microRNA 221)
- AURKA (aurora kinase A)
- H2AX (H2A.X variant histone)
- KITLG (KIT ligand)
- STAT3 (signal transducer and activator of transcription 3)
- E2F4 (E2F transcription factor 4)
- SQSTM1 (sequestosome 1)
- BCL6 (BCL6 transcription repressor)
- CDKN1B (cyclin dependent kinase inhibitor 1B)
- MIR17 (microRNA 17)
- CLCA1 (chloride channel accessory 1)
- SCN5A (sodium voltage-gated channel alpha subunit 5)
- MTOR (mechanistic target of rapamycin kinase)
- TWIST1 (twist family bHLH transcription factor 1)
- EPHB3 (EPH receptor B3)
- CASP3 (caspase 3)
- EPHA4 (EPH receptor A4)
- ATG5 (autophagy related 5)
- RET (ret proto-oncogene)
- KCNA1 (potassium voltage-gated channel subfamily A member 1)
- ANXA5 (annexin A5)
- MAPK3 (mitogen-activated protein kinase 3)
- AKT2 (AKT serine/threonine kinase 2)
- H3-7 (H3.7 histone (putative))
- CD34 (CD34 molecule)
- H3-3A (H3.3 histone A)
- H3-3B (H3.3 histone B)
- TRPC1 (transient receptor potential cation channel subfamily C member 1)
- IGFBP3 (insulin like growth factor binding protein 3)
- STAT1 (signal transducer and activator of transcription 1)
- FBXO32 (F-box protein 32)
- WNT5A (Wnt family member 5A)
- PRDX5 (peroxiredoxin 5)
- RDX (radixin)
- KLK1 (kallikrein 1)
- IGFBP5 (insulin like growth factor binding protein 5)
- CASP7 (caspase 7)
- APAF1 (apoptotic peptidase activating factor 1)
- EZH2 (enhancer of zeste 2 polycomb repressive complex 2 subunit)

Set: gastrointestinal stromal tumor cell
A type of tumor that usually begins in cells in the wall of the gastrointestinal tract. It can be benign or malignant. (BRENDA Tissue and Enzyme Source Ontology, BTO_0004111)
